Organism: Rattus norvegicus
Source: Rat Genome Database disease ontology annotations
Evidence codes: ISO sequence orthology

Genes annotated directly (15):
- mt-Nd4 (NADH dehydrogenase 4, mitochondrial): ISO from ClinVar PMID:1323207
- Il1a (interleukin 1 alpha): ISO from CTD PMID:7979221
- mt-Co2 (cytochrome c oxidase II, mitochondrial): ISO from CTD
- Sod2 (superoxide dismutase 2): ISO from CTD PMID:11907800
- Sod1 (superoxide dismutase 1): ISO from CTD PMID:11907800
- Il1b (interleukin 1 beta): ISO from CTD PMID:7979221
- mt-Nd5 (NADH dehydrogenase 5, mitochondrial): ISO from CTD; ISO PMID:10589546; ISO from ClinVar PMID:11102991; 2 more
- mt-Nd6 (NADH dehydrogenase 6, mitochondrial): ISO from CTD; ISO from ClinVar PMID:11781695
- mt-Co3 (cytochrome c oxidase III, mitochondrial): ISO from CTD; ISO PMID:18587274; ISO from ClinVar PMID:25741868
- mt-Co1 (cytochrome c oxidase I, mitochondrial): ISO from CTD
- mt-Atp6 (ATP synthase 6, mitochondrial): ISO from ClinVar PMID:25037980
- Polg (DNA polymerase gamma, catalytic subunit): ISO from ClinVar PMID:18546365
- mt-Cytb (cytochrome b, mitochondrial): ISO from CTD; ISO from ClinVar PMID:22638077
- mt-Nd3 (NADH dehydrogenase 3, mitochondrial): ISO from ClinVar PMID:25741868
- mt-Nd1 (NADH dehydrogenase 1, mitochondrial): ISO from CTD; ISO from ClinVar PMID:15466014; ISO PMID:15466014

Disease: MELAS syndrome
A mitochondrial encephalomyopathy that is characterized by mitochondrial myopathy, encephalopathy, lactic acidosis, and stroke-like episodes, has symptom myalgia, motor weakness, headaches, seizures, and stroke-like episodes with acute hemiparesis and severe headaches, and develops_from mutation in mitochondrial genes including MT-TL1, which encodes tRNA proteins.
Identifier: DOID:3687
Synonyms: JUVENILE MYOPATHY, ENCEPHALOPATHY, LACTIC ACIDOSIS AND STROKE; MELAS; mitochondrial encephalomyopathy, lactic acidosis, and stroke-like episodes; Mitochondrial Myopathy, Encephalopathy, Lactic Acidosis, And Stroke-Like Episodes; mitochondrial myopathy-encephalopathy-lactic acidosis-stroke; mitochondrial myopathy, lactic acidosis, stroke-like episode
Parent terms: is a brain small vessel disease; is a syndrome; is a mitochondrial encephalomyopathy; is a Metabolic Brain Diseases, Inborn
